ZNF146 (zinc finger protein 146)
Homo sapiens, ChEA3 tissue library, breast

Content: genes co-expressed with the factor in samples of this tissue

Co-expressed genes (300):
SOCS4, MATR3, RPRD1A, UBA2, XPO1, ZNF322, SP3, ZBTB33, FAM199X, RPE, MAP3K7, ZFP62, ARL5B, SMARCA5, PDIK1L, OTUD6B, ZBTB6, ASNSD1, ZNF510, TRUB1, SRSF1, PDS5A, XRCC5, DHX9, PRELID3B,
TOPBP1, SYNCRIP, NUP58, LARP4, NBN, RRN3, PUS7, DHX15, TWF1, ZDHHC20, ZUP1, MBLAC2, ZZZ3, ZNF260, RAD17, AP1AR, EIF3E, MIER3, LRPPRC, ZNF627, ZNF227, SMARCAD1, RMP64, YES1, TOP2B,
AZIN1, MIB1, ABCE1, CMTR2, NCBP1, RBAK, MSH2, SUPT16H, FAF2, PPP4R2, ANKRD27, XPO4, TADA1, NUP54, PPAT, CAND1, MRPL19, SCAF8, MTFR1, ZNF770, FASTKD2, OXR1, MMADHC, ZNF354A, ORC5,
RNF6, IARS1, FEM1B, RAD54B, NUP205, BCLAF1, OSGIN2, RANBP6, FUBP1, UBQLN1, TBK1, PANK3, RBM27, SMIM15, ZFP1, ICE1, SPIN1, ATF1, ZNF507, CDC23, C3orf38, UBE2E1, NUDCD1, RAB5A, PI4K2B,
PIK3R4, POGK, PAPOLA, RBM12B, ETAA1, HSPA9, PLK4, CANX, ETF1, MAP4K3, GNPNAT1, VBP1, RC3H2, XRN2, NUDT21, HNRNPC, OBI1, MARCHF7, IPO7, PARG, ZBED8, ZNF184, FAM91A1, BAG5, HNRNPR,
DCUN1D4, NRAS, PHF6, PAIP1, INTS14, AP5M1, STAG1, EMC2, ANKIB1, SELENOI, WDR43, NAA50, ZBTB2, ENOPH1, BTBD1, SMAD5, DNAAF2, RNGTT, RLIM, HMGN1, SNX4, CCNJ, SIKE1, RBM12, ZBTB1,
STARD7, POLR1B, ZNF12, ANKRD18EP, NFXL1, TCEA1, DNAJC13, PALB2, CPNE3, LTN1, HECTD1, METAP1, ZSCAN32, CEBPG, CPSF3, FBXW11, ZMYM1, GOLGA5, SET, FBXO28, MTMR6, GEMIN5, CCNT1, LRRC40, DPY19L4,
PPP6R3, EIF5, CUL2, NIF3L1, ZBTB41, FBXO34, METTL18, FASTKD3, GDI2, AFG3L2, CEBPZ, BBS10, RNF139, COG3, ZC3H11A, SHLD2, SCAMP1, EIF2S1, G3BP1, GTF3C4, CNOT8, HLTF, UBE3C, HBS1L, ZNF845,
TSN, XPOT, BOD1, MTNAP1, DYRK2, DNA2, ZNF572, DCAF13, GTF3C3, PSMD10, SPTLC1, GSKIP, MSL3B, MTX3, MSH6, ZNF189, NEDD1, SF3B1, HNRNPK, TRMT5, ACTR2, SPOPL, TMEM184C, ELMOD2, SETD3,
MCMBP, CNBP, HAUS6, NOL11, HSPD1, SNX5, SLC25A32, ZNF77, ZMYM4, CAPZA1, SPIRE1, SLC25A24, HNRNPH2, CBLL1, EPRS1, GPSM2, SLC35B3, RINT1, GRPEL2, MASTL, ZNF410, SLC25A46, OCRL, HS2ST1, SMG8,
LYSMD3, STT3B, ZNF443, GLO1, ARFIP1, AGGF1, CCNT2, GFM2, TRAPPC8, WAPL, RYK, MMGT1, PPP3R1, ZNF24, MTERF3, ATR, NPM1, MRPL50, DESI2, ABRAXAS2, SMN2, CDC7, ECPAS, MORF4L2, G2E3,
INTS8, STX6, TRMT61B, SAMTOR, RPL30, CD2AP, PDCD2, RANBP2, DDX3X, TSTD2, WDCP, ATP11C, TFAM, PIP5K1A, VCPKMT, CPSF6, GRSF1, ARHGAP12, TRIP12, AL022067.1, EXOC1, FAM20B, SLC71A2, CHUK, ZHX1
